Neonatal stroke
Homo sapiens, Enrichr library Rare Diseases AutoRIF ARCHS4 Predictions

Set type: genes associated with a disease
Resource: https://amp.pharm.mssm.edu/geneshot/

Genes (200):
ABCD1, ABR, ACP2, ACSL1, ACSM5, ADORA2A, ALDH4A1, AMPD3, AP5B1, APOA5, APOC1, APOE, AQP9, ARAP1, ARHGAP31, ARHGEF10L, ARHGEF11, ARHGEF2, ARL8A, ASGR2, ATRN, ATXN7L3, B4GALT5, BCL3, C1QA,
C1QC, C2, C4A, C5AR1, C8A, CCR1, CCR5, CCRL2, CD14, CD163, CD68, CEBPB, CHMP4B, CHST15, CLCN7, CLPTM1, CREG1, CSF1R, CTDSP1, CTSA, CTSB, CTSD, CTSS, CTSZ, CXCL16,
CYP27A1, DENND5A, EFHD2, EHBP1L1, EHD1, ELF4, ELL, EMILIN2, ENG, EPHX1, FCGRT, FOSL2, FURIN, GAA, GAK, GNAI2, GNS, GPR84, GRAMD1A, GRINA, GRN, H6PD, HCK, HELZ2, ICAM1,
IER3, IFI30, IFNGR2, IGF2R, IL10RA, IL13RA1, INF2, IQSEC1, IRAK2, ISY1-RAB43, ITGAX, ITIH1, LAMP1, LASP1, LILRB2, LILRB3, LILRB4, LRP1, LRP10, MAN2B1, MAP2K3, MAP3K11, MAPKAPK2, MAT1A, METRNL,
MGAT1, MINK1, MMP19, MOB3C, MVP, MYO9B, NACC2, NAGLU, NCF2, NFKB2, NINJ1, NPL, NUCB1, OGFR, OGFRL1, OSCAR, OSGIN1, PACSIN2, PDGFB, PFKFB3, PIK3R5, PILRA, PLAUR, PLEKHM2, PLEKHO1,
PLEKHO2, PLXND1, PNPLA6, PPARD, PPP1R12C, PPP1R18, PPP1R9B, PPP6R2, PRKACA, PRKCD, PSAP, PXDC1, RAB35, RAB5C, RAB7B, RAPGEF1, RASSF4, RELB, RIPK1, RNF19B, RP5-966M1.6, RXRA, SBNO2, SDF4, SDS,
SIGLEC1, SIGLEC9, SIRPA, SLC15A3, SLC2A6, SLC38A10, SLC43A2, SLC66A2, SLCO2B1, SOCS3, SOD2, SPHK1, SPI1, SPSB1, SQOR, SRC, STAB1, STK40, STX11, TAOK2, TBC1D2B, TCIRG1, TFE3, TGOLN2, TICAM1,
TLN1, TLR2, TMBIM1, TMEM127, TMEM63B, TNFAIP2, TNFRSF1A, TNFRSF1B, TNIP1, TNS3, TOLLIP, TOM1, TPCN1, TPP1, TRIM25, TTYH3, TYMP, UNC93B1, USF2, VASP, WBP2, WDR81, ZC3H12A, ZNF710, ZSWIM8
